Set: TG(16:0/20:4(5Z,8Z,11Z,14Z)/18:3(9Z,12Z,15Z))
Species: Homo sapiens
Database: Harmonizome dataset HMDB Metabolites of Enzymes
Link: http://www.hmdb.ca/metabolites/HMDB44382
Set type: metabolite
Association: protein-metabolite associations by manual literature curation
Measurement: association by literature curation

Genes (34):
- APOA1 (apolipoprotein A1)
- APOA4 (apolipoprotein A4)
- APOA5 (apolipoprotein A5)
- APOB (apolipoprotein B)
- APOC3 (apolipoprotein C3)
- APOE (apolipoprotein E)
- CD36 (CD36 molecule (CD36 blood group))
- CEL (carboxyl ester lipase)
- CES1 (carboxylesterase 1)
- CETP (cholesteryl ester transfer protein)
- CPT1A (carnitine palmitoyltransferase 1A)
- CPT1B (carnitine palmitoyltransferase 1B)
- CPT2 (carnitine palmitoyltransferase 2)
- DGAT1 (diacylglycerol O-acyltransferase 1)
- DGAT2 (diacylglycerol O-acyltransferase 2)
- LIPA (lipase A, lysosomal acid type)
- LIPC (lipase C, hepatic type)
- LIPE (lipase E, hormone sensitive type)
- LIPF (lipase F, gastric type)
- LIPG (lipase G, endothelial type)
- LPL (lipoprotein lipase)
- MGLL (monoglyceride lipase)
- MOGAT1 (monoacylglycerol O-acyltransferase 1)
- MOGAT2 (monoacylglycerol O-acyltransferase 2)
- MOGAT3 (monoacylglycerol O-acyltransferase 3)
- MTTP (microsomal triglyceride transfer protein)
- P4HB (prolyl 4-hydroxylase subunit beta)
- PLB1 (phospholipase B1)
- PNLIP (pancreatic lipase)
- PNLIPRP1 (pancreatic lipase related protein 1)
- PNLIPRP2 (pancreatic lipase related protein 2 (gene/pseudogene))
- PNPLA3 (patatin like domain 3, 1-acylglycerol-3-phosphate O-acyltransferase)
- PNPLA4 (patatin like domain 4, phospholipase and triacylglycerol lipase)
- SLC27A1 (solute carrier family 27 member 1)
